# RP11-55K13.1

Organism: Homo sapiens
Source: miEAA, NPInter mature

microRNAs (1):
hsa-miR-106a-3p
